Set: Hypoxemia
Species: Homo sapiens
Database: Harmonizome dataset DisGeNET Gene-Phenotype Associations
Description: An abnormally low level of blood oxygen. (Human Phenotype Ontology, HP_0012418)
Link: https://www.disgenet.org/browser/0/1/0/C0700292
Set type: phenotype
Association: gene-phenotype associations curated from genetic association studies
Measurement: genetic association by data aggregation from genome-wide association and other genetic association studies

Genes (52):
NPPA, ATF4, ESD, ACADVL, TFPI, ZFPM2, CSF2RA, SLC35A1, MECP2, BDNF, EGR1, H3-3A, PLAT, SARDH, ALDH1L1, AHCY, RPS14, MPO, NME1, GAPDH, ENG, PHOX2B, SCN8A, TKT, ADK,
CPA2, FBN1, RPS2, PDYN, SOD2, ASCL1, GDNF, DNAH11, POMC, ATP5F1B, CS, GNAS, CSF2RB, MAGEL2, GATA6, RET, OAS1, HBB, PCK2, CA9, NOS3, ALDOB, EDN3, NOS1, CTRB1,
ACTB, APOA1
